Gene list: TG(18:3(6Z,9Z,12Z)/22:4(7Z,10Z,13Z,16Z)/20:5(5Z,8Z,11Z,14Z,17Z))
Species: Homo sapiens
Database: Harmonizome dataset HMDB Metabolites of Enzymes
Link: http://www.hmdb.ca/metabolites/HMDB53149
Set type: metabolite
Association: protein-metabolite associations by manual literature curation
Measurement: association by literature curation

Genes (34):
- APOA1 (apolipoprotein A1)
- APOA4 (apolipoprotein A4)
- APOA5 (apolipoprotein A5)
- APOB (apolipoprotein B)
- APOC3 (apolipoprotein C3)
- APOE (apolipoprotein E)
- CD36 (CD36 molecule (CD36 blood group))
- CEL (carboxyl ester lipase)
- CES1 (carboxylesterase 1)
- CETP (cholesteryl ester transfer protein)
- CPT1A (carnitine palmitoyltransferase 1A)
- CPT1B (carnitine palmitoyltransferase 1B)
- CPT2 (carnitine palmitoyltransferase 2)
- DGAT1 (diacylglycerol O-acyltransferase 1)
- DGAT2 (diacylglycerol O-acyltransferase 2)
- LIPA (lipase A, lysosomal acid type)
- LIPC (lipase C, hepatic type)
- LIPE (lipase E, hormone sensitive type)
- LIPF (lipase F, gastric type)
- LIPG (lipase G, endothelial type)
- LPL (lipoprotein lipase)
- MGLL (monoglyceride lipase)
- MOGAT1 (monoacylglycerol O-acyltransferase 1)
- MOGAT2 (monoacylglycerol O-acyltransferase 2)
- MOGAT3 (monoacylglycerol O-acyltransferase 3)
- MTTP (microsomal triglyceride transfer protein)
- P4HB (prolyl 4-hydroxylase subunit beta)
- PLB1 (phospholipase B1)
- PNLIP (pancreatic lipase)
- PNLIPRP1 (pancreatic lipase related protein 1)
- PNLIPRP2 (pancreatic lipase related protein 2 (gene/pseudogene))
- PNPLA3 (patatin like domain 3, 1-acylglycerol-3-phosphate O-acyltransferase)
- PNPLA4 (patatin like domain 4, phospholipase and triacylglycerol lipase)
- SLC27A1 (solute carrier family 27 member 1)
